GRSF1
Homo sapiens, miEAA, NPInter mature

microRNAs (32):
- hsa-miR-106a-3p
- hsa-miR-1178-3p
- hsa-miR-1208
- hsa-miR-141-3p
- hsa-miR-1537-3p
- hsa-miR-185-3p
- hsa-miR-19a-3p
- hsa-miR-19b-1-5p
- hsa-miR-200a-3p
- hsa-miR-204-3p
- hsa-miR-21-3p
- hsa-miR-211-3p
- hsa-miR-296-3p
- hsa-miR-3133
- hsa-miR-3143
- hsa-miR-331-3p
- hsa-miR-34a-3p
- hsa-miR-34b-3p
- hsa-miR-34c-5p
- hsa-miR-375-3p
- hsa-miR-376c-3p
- hsa-miR-4306
- hsa-miR-449a
- hsa-miR-449b-3p
- hsa-miR-451a
- hsa-miR-4644
- hsa-miR-513a-3p
- hsa-miR-516b-3p
- hsa-miR-548d-3p
- hsa-miR-556-3p
- hsa-miR-576-3p
- hsa-miR-93-3p
